Phenotype: increased protein ubiquitination during vegetative growth
Species: Schizosaccharomyces pombe
Database: PomBase single-locus phenotype annotations
Description: A cellular process phenotype observed in the vegetative growth phase of the life cycle in which the occurrence of ubiquitination of one or more specific proteins, or of specific protein sites, is increased.
Identifier: FYPO:0002082
Synonyms: increased protein ubiquitinylation during vegetative growth; increased protein ubiquitylation during vegetative growth
Parent terms: is a abnormal protein ubiquitination during vegetative growth
Child terms with annotated genes: increased histone H2B-K119 ubiquitination during vegetative growth (3)

Genes whose perturbation gives this phenotype (14):
- cdc6 (DNA-directed DNA polymerase delta Cdc6): cdc6-23 (amino_acid_mutation, Not assayed or wild type, Western blot assay) PMID:28481910
- apc14 (anaphase-promoting complex subunit Apc14): apc14delta (deletion, gel electrophoresis) PMID:28366744
- cdc17 (ATP-dependent DNA replication ligase Cdc17): cdc17-K42 (amino_acid_mutation, Not assayed or wild type, Western blot assay) PMID:28481910
- tor1 (TORC2 serine/threonine protein kinase Tor1): tor1delta (deletion, microscopy) PMID:34028542
- gad8 (serine/threonine protein kinase (AGC family) Gad8): gad8delta (deletion, microscopy) PMID:34028542
- clr4 (histone lysine H3-K9 methyltransferase (Suv39) Clr4): clr4delta (deletion, Western blot assay) PMID:30089114
- rrp2 (DNA translocase/ SUMO-targeted ubiquitin ligase E3): rrp2delta (deletion, Co-immunoprecipitation experiment) PMID:28552615
- rpn12 (proteasome regulatory particle lid subunit RPN12): mts3-1 (unknown, Not assayed or wild type, gel electrophoresis) PMID:12511578; mts3-1 (unknown, Not assayed or wild type, Other) PMID:32915139; mts3-1 (unknown, Not assayed or wild type, Western blot assay) PMID:9203581; 1 more
- uba1 (ubiquitin-activating enzyme E1): uba1-M944A (amino_acid_mutation, Not assayed or wild type, Enzyme assay data) PMID:23416107; uba1-V949D (amino_acid_mutation, Not assayed or wild type, Enzyme assay data) PMID:23416107
- tor2 (TORC1 serine/threonine protein kinase Tor2): tor2-L2048S (amino_acid_mutation, Not assayed or wild type, Western blot assay) PMID:35639710
- int6 (translation initiation factor): int6delta (deletion, Western blot assay) PMID:12553909
- tsc2 (Rheb GAP, tuberin Tsc2): tsc2delta (deletion, Western blot assay) PMID:23813957
- rpt2 (proteasome regulatory particle base subunit RPT2): mts2-1 (unknown, Not assayed or wild type, Western blot assay) PMID:38181050; mts2-1 (unknown, Not assayed or wild type, Western blot assay) PMID:12553909
- dnt1 (nucleolar protein Dnt1): dnt1delta (deletion, Western blot assay) PMID:22809626

Further genes annotated to more specific terms (3):
htb1 pob3 sgf11
